# Beckwith-Wiedemann syndrome

Organism: Homo sapiens
Source: Enrichr library Rare Diseases GeneRIF Gene Lists
Set type: genes associated with a disease
Resource: https://www.ncbi.nlm.nih.gov/gene/about-generif

Genes (39):
NLRP5 TP53 WT1 PTCH1 PHLDA2 IGF2 SMPD1 MECP2 BRCA2 WT2 APC PCNA H19-ICR FMR1 SLC67A1 SPTBN1 KCNJ11 TRPM5 PLAGL1 ZBTB33 SMCHD1 KCNQ1 CTCF SPTBN2 KCNQ1OT1
CDK4 PIK3CA CDKN1C NLRP7 CALB2 NLRP2 H19 NSD1 TGFB1 AFP MIR21 ABCC8 ZFP57 MIR483
